Zbed6
Mus musculus, miEAA, miRTarBase mature

microRNAs (5):
- mmu-miR-1936
- mmu-miR-344d-3p
- mmu-miR-344e-3p
- mmu-miR-410-3p
- mmu-miR-466l-3p
